# GO0021957 corticospinal tract morphogenesis

Organism: Mus musculus
Source: miEAA, miRWalk GO mature

microRNAs (6):
mmu-let-7b-5p mmu-miR-141-3p mmu-miR-149-5p mmu-miR-181a-5p mmu-miR-297a-5p mmu-miR-30e-5p
